acireductone synthase activity
Candidozyma auris, Gene Ontology annotations

Catalysis of the reactions:5-methylsulfanyl-2,3-dioxopentyl phosphate + H2O = 1,2-dihydroxy-5-(methylsulfanyl)pent-1-en-3-one + phosphate.

Identifier: GO:0043874
Parent terms: is a phosphatase activity
Aspect: molecular function
Evidence codes: IEA electronic annotation

Genes annotated directly (2):
- CJI97_004595: enables, IEA
- B9J08_004857: enables, IEA
